Factor: ZNF23 (zinc finger protein 23)
Species: Homo sapiens
Database: GTRD 20.06
Method: at least one ChIP-seq meta-cluster of the factor in the promoter, -1000 to +100 bp from the transcription start site

Bound genes (19):
- MIR4518 (microRNA 4518)
- CEACAM19 (CEA cell adhesion molecule 19)
- ITGAL (integrin subunit alpha L)
- LIG1 (DNA ligase 1)
- LOC124904669 (small nucleolar RNA U3)
- RPH3AL (rabphilin 3A like (without C2 domains))
- ASS1 (argininosuccinate synthase 1)
- ENSG00000248015
- STUM (stum, mechanosensory transduction mediator homolog)
- STAT6 (signal transducer and activator of transcription 6)
- RAB37 (RAB37, member RAS oncogene family)
- RFX1 (regulatory factor X1)
- DRC4 (dynein regulatory complex subunit 4)
- AL160271.2
- PNPLA6 (patatin like domain 6, lysophospholipase)
- CUEDC1 (CUE domain containing 1)
- DNM2 (dynamin 2)
- SYT5 (synaptotagmin 5)
- GINS3 (GINS complex subunit 3)
